Set: mcf10a
Species: Homo sapiens
Database: Harmonizome dataset GeneRIF Biological Term Annotations
Set type: biological term
Association: gene-biological term associations from literature-supported statements describing functions of genes
Measurement: association by literature curation

Genes (48):
MMP13, SNAI1, SP3, MMP9, CDH1, ID1, ESR2, TCIRG1, CDK4, SPHK1, SIM2, YAP1, ERBB2, PRDX1, IGF1R, SRC, PLA2G4A, S1PR1, IGFBP3, UBE2B, CCND1, CTSB, LAMA3, MYC, TFF1,
HRAS, SRSF1, S1PR3, PDLIM2, CEBPB, TP53, SULT1E1, PLAU, CYP19A1, NEK2, OBSCN, PLAC8, AREG, ARRB1, TGFB1, ATP6V0A1, PRDX6, PTGS2, MST1R, CDH3, CMTM8, AHR, ATP6V0A4
